Factor: HIF3A (hypoxia inducible factor 3 subunit alpha) (part 4 of 4)
Species: Homo sapiens
Database: GTRD 20.06
Method: at least one ChIP-seq meta-cluster of the factor in the promoter, -1000 to +100 bp from the transcription start site

Bound genes, continued:
ENSG00000225979, NUDT19, AL365356.4, NF1, SECISBP2L, LIPG, CSGALNACT1-AS1, VPS51, NBPF25P, TMEM242, AKT1, MPND, SLC36A3, MMD, ADPRS, MIR3939, SRI, RMND5B, ZDHHC5, AKT2, FAM86B1, TNNT1, AC233992.1, LRP3, SKIC8,
ZNF268, CDK6, TUBB4A, EIF5, SRD5A3, PCSK7, NDUFV1, SDCBP, ACTR8, AL645608.4, DPM2, VWC2L, PIGH, FBXO22, GET4, HSD17B6, SNORA16A, POLA1, SLC20A2, VTRNA1-3, DDIAS, AGRN, PNN, GALNT3, HAUS8,
UBIAD1, RPS6KL1, ITGB1, RPL36, YTHDF2, ZNF285, SDHC, GLRX3, PRRT3-AS1, MAPK8IP2, TMEM63A, GSTP1, ENSG00000278382, C2orf72, ILK, ZFP14, BLM, PSMC4, ZDHHC9, PSMA2, ENSG00000250825, RNA5SP490, RHOG, ANP32A, RAB5C,
ZNF765, MAPRE2, FLVCR1-DT, ENSG00000272888, FAR1, RMI2, ATP6V1G1P2, LLGL1, FAM234B, LYSET, RUNDC3B, HMGN5, TXNL4B, AC007405.3, ITGB8, MCM3AP-AS1, DNLZ, RFX4, LOC729732, SLC22A5, LINC03125, VPS13D, C19orf38, TRIM5, FCHO1,
NIBAN2, AC055716.3, SIDT1, FAM91A1, ENSG00000248821, GTF3C5, USP27X-DT, ENSG00000266865, FOXP2, LMTK2, AL449266.1, CYB5R5, ENSG00000283321, IFT56, TULP4, NRXN3, ENSG00000239969, UCHL3, SLC2A4RG, CLDN10, KCP, CTSV, CAST, LINC02981, PRKAR1B,
UBL4A, ATP6V0E2-AS1, PIAS3, AC002310.2, AGAP1, DUSP16, SLC23A1, NUDC, TRIM6-TRIM34, QTMAN, ITK, CWC27, ACAP2, RAB35, MIR8059, VARS2, IRS2, SKI, GPATCH2, OPLAH, NFXL1, TEPSIN, ABCC13, ENSG00000245694, KRT5,
CARD14, RNU7-54P, C3, SREBF2, MAB21L3, UBE2K, SCN1B, SSH2, PTPA, ATP6V1A, MEMO1P4, FGFR3, BHLHA15, ENSG00000228709, AL357078.1, SYMPK, NPHP4, NPLOC4, PCBP1-AS1, CT62, ZC3HAV1L, TMEM154, MZT2B, TXNL4A, ENSG00000260650,
ENSG00000279446, SAXO3, PRKCE, PWWP2B, TTC33, ACBD5, NOP14, ENSG00000115239, SIRAL2, OVOL1, ENSG00000237021, MPC1, PISD, UBL5, SSPN, POLR1F, TLE6, TUBB, ALKBH4, MTCO2P32, ENSG00000225513, WDR24, MRPL20, ENSG00000259164, RFC5,
VAV1, MXRA7, ENSG00000230216, NOVA2, KLHDC9, DGKE, PTK2B, SP100, ENSG00000264193, POLR3C, PHOSPHO1, ENSG00000111780, AC133550.3, CISD3, RN7SL346P, ERI3, ZNF843, FNBP1L, DSEL-AS1, LTK, EIF2AK1, COX6C, NME1-NME2, GPSM3, FKBPL,
ZNF418, LNCATV, FSCN2, CMARR, TRAV6, LRRC56, PASK, ENSG00000238275, IRAK1, PALLD, EPS15-AS1, BAHCC1, SMARCAL1, MTUS1-DT, C6orf62, CLDN23, COLCA1, LZIC, CTDSPL, FBXO42, CNOT6, WNT3, PMS2CL, AK3, SACM1L,
NUDT5, SLC25A6, KRTDAP, TAF9B, NEMF, MRPL47, PCMTD2, TAF6L, TAF12, TMSB10, LOC124900430, LUC7L3, HPD, ENSG00000280530, CARNMT1, TERF1, NPHP3-ACAD11, NPPC, SCARB1, ENSG00000271040, ENSG00000145391, LRRC46, ABCC11, FADS2, CNTNAP5,
ENSG00000240875, CRYBG2, LOC100506937, RTN4, ATP6V1H, EFEMP1, BCL9L, DONSON, ENSG00000283635, ENSG00000205361, METTL9, ENSG00000233871, NKD2, TSPAN14, LONP1, TAFAZZIN, OTUD3, AL645608.2, MIR3155A, FGFBP2, ADAMTS6, FZD1, SRRM3, FUNDC1, SNORD26,
GFY, BUB1, TMEM161A, KCNB1, GSPT1, FPR1, TCAP, LRWD1, SCMH1, NR1H3, ZNF280D, RNU6-430P, PUS3, SKIL, HAUS3, ZNF529, EHMT1, TSNAX, NME6, CYBC1, MED10, MIDN, KBTBD2, COPS8, SOCS4,
CEP78, LRRTM3, MIR1293, LACTB2-AS1, PTGES3L-AARSD1, RABEPK, GSTM3, TTYH2, SMAD1, ENSG00000258253, ENSG00000261002, C13orf46, ENSG00000174680, ADGRA2, AGPAT1, COL6A4P1, AC006449.6, ENSG00000283224, RUBCN, LMX1B-DT, ENSG00000233516, POP5, SNHG4, ATP5F1D, USP5,
XPOTP1, ANGPTL4, LPIN1, TTC39C-AS1, SNX10, WDR83, CLDN4, NUP43, ENSG00000231802, SPIRE1, KDELR3, ZNF432, XRCC3, ENSG00000228404, AC068473.5, LAMB4, KATNAL1, TAPT1-AS1, GTF2B, MTRR, TYW1, UBE2V1, SARM1, AC005256.1, ZFYVE26,
CITED2, URB1, NGEF, SMTN, AKAP2, COMMD3, DUSP6, AL022724.2, TIMP2, DDX19A, SF3B5, NPEPPS, ZNF16, PSENEN, RTKN2, ACER1, HOXC-AS1, IGFBPL1, ZNHIT3, ZSCAN21, MTMR2, FADS6, EML1, UMAD1, SUN1,
PRDX1, ZNF213-AS1, LRRC8D, CCAR2, SMOX, ZNF99, RINT1, STUB1, NAF1, SLC48A1, NHSL1, ACTL6B, ASPH, FRY, PHKA2, ATP13A2, PSMD13, SIAH1, MYH9, RNVU1-26, LIX1L-AS1, TUBA3FP, SEPTIN5, PPP4R3B-DT, SLC35F2,
POLR1HASP, TMED4, ENSG00000269590, S100A2, SUMO2, LYPLAL1, PCSK1, PGBD4, FBXO21, PEX12, ZNF511, GAB1, RNF32, KIAA0319, ECI2-DT, LINC02980, MIR5091, GJA3, ZNF567, ENSG00000272273, C16orf95-DT, FKTN-AS1, DDX47, KLRG1, MANBAL,
ELFN2, CCDC38, TARS1, CSTPP1, FAM131A, CASK, KRTAP5-7, REX1BD, MAGOHB, SIPA1L1, TMEM169, CHURC1, CATSPERZ, SLFN12, AC016773.1, SPRED2, CD63, EXOSC10, ERBIN, AFTPH, BOD1L1, AL162424.1, ENSG00000245958, ZBTB14, ANO2,
TSNAXIP1, SUCLG2-DT, EAPP, UBFD1, TTF1, CXCL13, RARA, DGCR6L, TRPC4AP, ANGPTL6, GPR107, MTUS2, MIR9-1HG, LINC02458, CYP51A1, TTI1, SCUBE1, DENND4A, LOC400026, AL592430.2, TCHP, GNPNAT1, KCTD9, ENSG00000283515, PDK3,
CROCCP2, APBA2, CARHSP1-DT, JUNB, SHISA7, ALDH3A2, RAB6B, EIF3J-DT, MAGED1, ENSG00000262302, ACBD4, AC012615.1, ACIN1, TNKS2-DT, SGO1, CISD1, ENSG00000260608, TMEM210, CACTIN, APH1A, ZFHX2, GOLGA3, DDX5, RAD51-AS1, ZNF43,
APEX1, RNF19B, NUP93-DT, TMEM127, LAMA5-AS1, ENSG00000259848, CKS1B, FST, AL645608.1, FBXO6, HSF2, CARHSP1, TCIRG1, AC135178.4, PREP, HEG1, APBB1IP, RTKN, LAMTOR5, MIR3926-2, RTN4IP1, P4HA1, ARPC5L, FBXW7, QSOX1,
FHL2, CHTF8, RPL7P52, USP8, RNVU1-3, RPL24, ENSG00000270562, MTMR9LP, AC020891.1, SNAPC3, SENP3, AC006372.2, OVOS2P, AP3S1, ARGLU1, AC010997.5, ALKBH5, PEX13, PGK1, C8orf58, ZNF70, DUSP11, LINC01895, USP19, PPP2R5C,
PRSS16, IRS1, SMIM5, PRDM11, WDR73, LOC105372321, PPP6R1, LRP5L, SLC25A14, AC127522.1, JAG2, AKAP3, LINC00484, ETFRF1, ENSG00000267166, JMY, SLC38A3, FABP6, LATS2, XRN2, CYCS, RAB5A, ENSG00000235189, C17orf113, AAAS,
HEATR3, NDC80, FGF14-IT1, LMAN2, AURKB, SHC4, RGS3, ABHD12, FKBP1A, CRYL1, SNORA57, ENSG00000257433, BRD3, GMFB, GART, PRDM8-AS1, DLL1, RPS28, PCK1, OSBPL10, SPRR2A, ACO1, DRC5, THOC7, CEP95,
MIOS, TIMM29, MIR3188, FADS3, TNNI3, SMIM12, GPN1, G3BP2, ZNF385B, ZNF579, OR7E2P, KDSR, ENSG00000225302, AC017100.1, LINC02410, ELP4, RUNX2, NEURL1, ENSG00000245322, HOXB5, HAVCR2, ATP11B, CHPT1, ENSG00000264148, CARMIL3,
RHBDF1, BIN1, MTND5P1, CLTB, NELFA, SCGN, ZNF609, SMAD9, FAH, ZNF160, ENSG00000260209, NF2, TRIM46, MIPOL1, POLG, GALNS, MICAL2, CD63-AS1, PEX26, PSME2, SNED1, MN1, DYRK4, ENSG00000237073, TM4SF1,
TAF4, AC098828.2, AC079447.1, CASP7, ENTPD5, ENSG00000256678, FKBP7, SEMA6D, ENSG00000267321, ZNF595, CEP85, FRMD4A, ERLEC1, THRA, AC245140.2, ENSG00000235013, LTBP4, SERPINB5, SAP30-DT, LDAH, CORO7-PAM16, NUTF2, KANSL3, ZNF736, CYREN,
CCDC92B, KCNN1, TMEM63B, TFAP4, TRIP12, ENSG00000275406, NPEPPSP1, TGFBR3L, STXBP6, LAP3, TOP3A, ULBP1, NTN1, FLT4, AC009812.1, ACTN4, CCSER2, FAM81A, ATN1, ADAP1, H4C3, LPP-AS2, MASTL, MYCBP2, FLVCR2,
RAB27A, ONECUT1, ENSG00000273998, BMP2K, XRRA1, SRP72, LINC03034, ENSG00000258728, ENSG00000273784, AGO3, IZUMO4, ENSG00000249673, SCAF1, CTBP2, ZGRF1, HAS2-AS1, PIGT, NXPH3, HMGA1, LYAR, ZNF417, TMCO1, DPM3, ENSG00000183148, UBALD2,
NMT1, CDC14A, ILF3-DT, LMCD1, ZMYND11, USF2, ENSG00000279703, FGF1, SLC27A4, AC010654.1, FUT4, PHLDB1, AC010973.2, PNCK, TPCN1, STX4, SEZ6, WNT7A, SNHG31, AMPD2, MAGIX, HMCN2, PSD, TMPO, LINC02125,
EGR4, HIST1H3B, MFSD11, COX16, C1orf74, KRT79, NSUN6, ACTR1B, BCS1L, RPGRIP1L, TSEN15, IL18, MAP3K14, EAF1, ENSG00000233021, AL138762.1, JKAMP, ENSG00000230555, ENSG00000227755, SLC7A5, CINP, DRC9, STEAP2-AS1, LINC02470, SEMA3F,
RASGEF1A, AC108142.1, TMC6, ENSG00000258072, PGM2, FEN1, VGLL4, FASTKD1, POLDIP3, NMRAL1, LIG1, FYCO1, BTC, RAB2B, SEC14L1, DIAPH1, ZNF436, ATP5F1C, PIERCE2, LOC105371559, MPLKIP, AC007491.1, APLP1, ENSG00000267477, VPS39,
HSD17B12, STIM1, KCTD10, ZNF155, GPX4, CCPG1, EPS8L1, AL031118.1, RACGAP1, SSBP2, PSPC1, METRNL, ZMYND19, MMADHC, ADCY1, TSLIG3C, AGFG1, CYP26A1, FFAR2, MED28, MZT1, SMAD5, ENSG00000257489, ENSG00000273341, ARTN,
FZD9, AL158152.2, ENSG00000273345, HAUS7, SNX18, UBE4A, TPD52, ENSG00000247735, TRAPPC14, SLC35C1, PAG1, TGFB2, CHCHD7, TFDP1, ELOVL1, SWI5, NDST2, WT1, WDR44, CCNC, SHQ1, TPP2, TBC1D22B, ARHGAP9, POLR3A,
NADK, FAM169BP, ENSG00000231170, LOC112268270, UBE2L3, PCDHB10, ENSG00000224441, KCNQ1OT1, TBC1D32, TBC1D19, PRDM5, MIR3678, CABP7, TBC1D24, RMND1, SF3B1, CNIH2, RPL13AP11, CEBPG, H4C12, AFG1L, LRRC37A3, MIR3147, PKN1, GALK2,
ENSG00000272259, ENSG00000177822, ENSG00000275386, ATP5MF-PTCD1, ENSG00000257830, MAP2K5, ENSG00000256155, AL139384.2, ATF6B, ENSG00000281808, ENSG00000228293, AC020661.4, RNF13, CCDC18, PRP4K, AL157392.5, MITD1, OSTM1-AS1, LOC124903956, CRB3, RWDD2A, SLC25A19, ENSG00000245750, PLEKHA4, LCN15,
SLFN5, BARHL1, ODAD1, AC009163.7, ENSG00000168852, NOD2, ENSG00000237138, SYPL1, JPT1, PDZRN3, FCSK, LOC105371143, CTSB, ATP10D, NINL, ENSG00000260475, ZFP36L1, AGFG2, NOSIP, ERBB4, HNRNPM, CC2D1B, MARS2, RSBN1L, ZNF573,
LENG9, GDF11, MADCAM1, NAA20, B3GNT3, RAB17-DT, FAM234A, KNSTRN, ATP6V1F, GH2, ZNF800, SSBP3, ASF1A, TMEM164, ZFP64, MLF1-DT, CDKL3, MAGI1-IT1, ADAMTS3, ADORA2A, SGSM2, RAB30-DT, CHCHD1, AC010223.1, EEF1E1,
ENSG00000242242, STX16, PHACTR3, ANKRD11, CLASP2, DRC12, DAD1, TCTN1, TMEM105, MAPK14, VPS36, ZNF12, NAGPA, PRR16, SNAP25-AS1, CCKBR, HCG18, NUTM1, ADD3-AS1, AMBRA1, DLAT, ISG20L2, RCC2-AS1, YWHAG, CTU1,
EEIG2, ZNF75D, CLCNKA, GIT2, C5orf63, LOC100421257, POU2F1, IKBKB, HPS1, STK10, CLEC3B, PROSER3, BCAS4, PPP2CB, SDCCAG8, LOC124900217, LRRC20, NEK3, EMC1-AS1, IBA57, TIPARP, ABLIM3, L3HYPDH, LIX1L, LOC100287808,
GPATCH8, MYEOV, SNHG21, PLCG1, ANKIB1, DLG2, SLC16A3, MRFAP1, ENSG00000258665, ATG4C, PIGF, MIB1, PDHA1, ZNF233, ATP6V1C1, LCK, HAX1, ORC2, BRK1, UBE2E1, NREP, ENSG00000270344, AP001062.2, ENSG00000228903, ENSG00000283549,
PECR, ENSG00000279908, FBXO2, NHERF2, GNL1, ENSG00000279610, DSP, AC073050.1, RGS14, PPM1B, OPA1, RHEB, MTMR4, TAF1D, LINC00908, EPHB6, AKR1A1, CFAP92, ZNF805, CUL9, LOC124903372, TNFAIP1, MARK2, AP003068.1, ERICH6B,
LOC100130801, RAET1K, GGCX, ENSG00000279259, KIF14, MTUS1, DYNC2I2, FOXJ3, SRRM2, CHAF1B, TMEM217, FRS3, ZNF10, AC127521.1, SCRN2, ENSG00000269139, NECAB3, NANOS3, PLA2G4F, CTPS1, NRBF2, ENSG00000283196, UQCC5, FOXQ1, SLC2A1,
ENSG00000279029, SCG2, BMAL1, SEC24A, GORASP1, ASB9, SERTAD3-AS1, ENSG00000174840, DUSP9, RPRD1A, RANBP1, PURB, ENSG00000226445, NDUFA5, RHOBTB2, ENSG00000220347, ELMO2, RNMT, RIMS1, ENSG00000267472, LINC02331, AP000769.2, NUP35, OSBP2, BCKDHB,
IL1RN, SLC31A2, SLC7A7, ENSG00000205971, ENSG00000259132, SIRT1, OIP5-AS1, LINC00680, MED14, F11R, CYB5D2, PHACTR1, SEC11A, ZNF780A, CRIP2, RXFP3, DCHS2, CCZ1B, REL, PREPL, ENSG00000225978, ITGB2, HNRNPDL, POR, TCTA,
AKR1D1, KCTD16, RNF217, ZNF235, CEACAM1, KRR1, ENSG00000235035, AC245052.1, TPT1, ALG10, AL109614.1, CALCOCO2, CHMP1B, STX3, IER3IP1, ENSG00000140650, FAM174A, PRSS22, ENSG00000243981, METTL6, PELO, ENSG00000171570, PTPDC1, MAP3K3, SIM2,
PLPPR2, TNFRSF19, SUGT1P4-STRA6LP-CCDC180, ESCO1, PHF7, MIR7155, ARL5B, RBM4B, SH2D3A, ACE, MZF1, ENSG00000237753, S100A3, ROBO2, SIRT6, HIF3A, SUGT1P1, BET1, CFAP52, METTL25B, ENSG00000256206, ONECUT2, TMEM39A, NME2, FBL,
AC010319.5, ENSG00000280904, B3GLCT, WT1-AS, ZNF526, MAML1, HSD17B10, USP38, RAB31, ENSG00000223508, ENO4, BLOC1S3, FBXL5, RN7SL181P, KCNAB2, ARHGAP29, PDCL3, ZNF749, ENSG00000228737, TNS4, SOX2-OT, TACR1-AS1, PCNX1, YJU2B, ENSG00000271538,
MIR7-3, LINC03021, WASF3, TWSG1-DT, CHORDC1, SREBF1, RNASE4, DHX9, EEF1G, ZNF692, TSPAN15, ZNF18, PKD1L2, GRK2, GRK4, MTFR1L, ENSG00000239552, KCNT1, PEX19, PAFAH1B1, MAOB, ZNF615, TAP2, TLCD1, S100A10,
BRD9P2, CLN3, ALG9, ENSG00000255807, NPRL3, PARP8, STX8, DEGS2, PDPR2P, EGLN3, SLC25A13, AP000350.5, ENSG00000272524, E2F4, SAXO5, KDM5C, PRKRIP1, OPRM1, EPM2A, ACTR5, CD22, LOC105370777, ABRAXAS2, CRTC2, BANK1,
CASP6, RAB11FIP3, ENSG00000278752, AARS2, ICAM5, LINC02356, CSAG4, SAFB2, PTEN, ZNF257, UBE2M, MPC2, MAST1, ENSG00000233639, SMG7-AS1, LINC00933, CENPN, TMEM171, AP001453.1, CNOT11, PRODHLP, ZNF624, ACSF2, LOXL3, NDUFA1,
MINDY1, CKB, GPATCH2L, MT2A, SUPT5H, LYPLAL1-DT, ENSG00000170089, PIK3IP1, AC020891.2, TMEM273, CD44, SUGT1-DT, LINC00885, IMMP2L, COL27A1, SUCLA2, BPIFB6, CALCOCO1, AC114803.1, FAM120A, NOVA1-DT, EMD, CNST, TTYH3, ANKRD28,
NRN1, TJP1, CALM3, AC110769.2, CABP1-DT, ECE1, ENSG00000228917, SMPD4, RNU6ATAC11P, AL355075.4, FBXW9, HES6, CRLF1, ENSG00000272657, GANAB, HEBP2, COPA, MASP1, DERA, NGLY1, BZW1-AS1, SUN2, ENSG00000213204, POLH, TMEM243,
CRMP1, ENSG00000216966, RAET1E, ZSCAN31, IL17RC, CLP1, SNX17, AC010980.1, TBC1D12, EIF6, PAIP2B, RNU6-1309P, PNPLA7, ATXN3, CLIC1, ENSG00000279753, MEGF8, ZNF236, MRPL21, LCEP1, TMEM62, FANCG, NIP7, BTF3L4, MIMS2,
BTD, ENSG00000223745, LINC00467, B3GALNT1, DDIT4, NUDT1, LINC03033, EPHA2, AC009570.1, ENSG00000267228, EBNA1BP2, ENSG00000235338, SULT2B1, TXNDC17, THAP7-AS1, CAPN8, FAN1, CFAP53, LRRC23, BLNK, SNX8, ENSG00000266885, ATP5PD, IKZF2, LARP1,
MSH3, WDR41, FAM228B, PRKN, WDR11-DT, GIT1, KPNA4, MIR1258, FRG1CP, HCCS-DT, DAND5, AL160271.2, ADPGK, TRDMT1, PHKA1, EFNA4, ZNF786, RTL5, SLC30A3, WNK1, LINC00612, ELAVL1, TUBB3, NOVA1, KCNK5,
CCDC86, NUCB1, XPNPEP1, ZFP62, FBLN1, HEXIM2-AS2, ZKSCAN4, ENSG00000159216, MAP1A, ACOT6, AC124069.1, RUSF1-DT, CRCP, TMEM165, LINC02615, LASP1, ENSG00000250644, SS18L1, SUPT6H, C5orf15, SRC, CES2, ZNF445, GRM2, CCDC163,
LOC101927377, LIMS1, EIF5A2, MSRB1, MEX3B, ZNF230, COX11, ENSG00000259279, ZNF787, WDPCP, ENSG00000279613, PROCR, TRMT2A, ENSG00000267519, RC3H1, SYNE4, GTF2E2, ZMYM2, JMJD6, CLU, SLC41A3-AS1, ENSG00000226200, TAF1B, CFAP210, HOXB-AS1,
TTLL12, ENSG00000216519, GRHL3, KCNH7, AP1AR, CEP152, ID1, INVS, NDUFV2, TNK2, HOXB3, KANK1, FAM149B1, LINC02709, PRXL2A, H6PD, CLDN14-AS1, FBXO16, ZNF547, MIR4500HG, RD3, ENSG00000188459, ENSG00000255136, PPP4R1, ROBO3,
MGST3, RPRD1B, ENSG00000281676, NFYB, LOC284788, MCAM, FAAP100, YWHAQ, GARNL3, PIP5KL1, EML2, NSMCE2, CANT1, FBXO8, SEL1L2, PPWD1, AC087749.2, IL17RA, ENSG00000280186, RTL8B, DLGAP1, CHMP4A, PDLIM3, LINC01275, MAP3K4,
MIR3124, ANKHD1, DCTN6-DT, GNB2, NOTCH2P1, MRPL37, TRIM9, GPR157, TBC1D22A, BAZ1B, IST1, AQP5-AS1, ORC5, C1QTNF2, ZFYVE16, ENSG00000280217, MRPS5, FLAD1, DENND5A, CFAP276, ENSG00000270228, PACRG, AC079305.1, PSD2, ANKRD49,
MAST2, CHST9, THOP1, SLC71A1, SNRPB2, ETHE1, ACAD11, PFKFB3-AS1, ENSG00000282995, ENSG00000229666, IDH3G, ENSG00000261303, COL18A1, FGF9, BTBD9, BICDL1, IKBKB-DT, MED17, KDF1, ARHGAP4, ENSG00000255292, CAPNS1, AC145124.1, DDHD1-DT, ENSG00000279673,
ENSG00000264300, HDIP1, HMCES, PHLDA1, CPAP, INCA1, LINC03057, ENSG00000255370, OAZ3, PTPN13, HID1, TSPAN5, DACH1, KCNJ5-AS1, LRCH4, NSDHL, ENSG00000228960, CD164L2, HMGXB4, AC074212.1, UPK1A, ENSG00000254467, SPCS3, ATP10A, FIP1L1,
WDR45B, MYADM, PARL, NDUFA8, NT5M, FCGRT, EDC4, HCG9, SNX3, PRKACA, SDHAP4, PIM2, CADM1, CERCAM, MALAT1, PRELP, TLK2, SPCS1, ENSG00000263873, ARF5, ENSG00000272853, WASL, SEMA4C, SLC25A3, CCDC88B,
ZWINT, RNF7, RBM39, ECHDC3, DHX30, DCAF17, FUT6, POLR2K, LINC01775, ENSG00000266208, TMEM231, DLL4, AC008687.3, PDXP, ZNF821, ZNF616, SND1, ADNP, SLC2A11, MRPL22, RANBP3-DT, LRBA, ALCAM, NNT, SLC12A1,
ADGRL1, PRDX6, CABIN1, GCNT3, TRAPPC6A, RPL32, RTN1, PDXK, MXRA8, PTBP1, ZNF670-ZNF695, PTPRN2, PLEKHO2, TMUB2, NACA4P, ENSG00000227589, ERO1B, NDUFC1, ADCK2, OXA1L, ARHGAP31, AC009133.4, SLTM, ENSG00000064489, FBRS,
PCBP2, FRMD3, SCNN1A, MIR5588, RAB5B, AP5Z1, RIC8A, PDK1, SPTLC1, MID2, RPL38, ZNF706, SURF1, LINC01770, E2F5, RET, DNASE2, ZNF341-AS1, MED9, ENSG00000260219, RNU2-4P, VIPAS39, GPM6B, ENSG00000272921, USP34-DT,
ADAR, ENSG00000233225, ABCB6, AKTIP, AC007223.1, LOC105376944, PXYLP1, AP004609.3, DNAH11, HLA-F-AS1, FTL, RPS18, B4GALNT4, EEF2, CATSPER2P1, CSGALNACT2, ENSG00000203709, ENSG00000228236, RAB38, PHF11, TTC41P, RAB3D, LINC02473, NDN, AC145285.3,
POLR3GL, ENSG00000260774, AP1S2, PI4K2B, RNF157, OTUB2, UPRT, SELL, MCM5, ZBTB41, LINC01849, DYNC2LI1, SHPK, UBAC2, TXNDC15, SPATA17, ZNF556, CFAP20, CFAP45, CCDC149, APC2, LINC01285, ENSG00000255864, PTPRD, SEPTIN2,
RHOQ, DNAH3, ODF2, RABGEF1, AMOTL2, GOLGA7, FAAP20, MCAT, COLQ, TRPV3, KCNV1, ENSG00000196951, USP39, EGLN2, CENPI, CCNYL2, ICAM4-AS1, CSPG5, SPCS2, ABHD11, FUT3, ADSS2, ATP8B1-AS1, RNA5SP440, PRPSAP1,
RGL2, LIMD1, OGFOD2, TCF7L1, SLC52A2, HTATIP2, ENSG00000214265, SLC44A3-AS1, GYG2, AC093248.1, ST20-MTHFS, TRIM29, CD300LG, ZNF84-DT, ENSG00000256632, ARHGEF10, CDK19, ENSG00000232788, ENSG00000213236, LINC02395, TLL2, NUDCD1, TTPAL, PPP3CB-AS1, MPI,
SPHK1, LPAR1, AL136115.1, ARMCX5, TRGV7, DLX4, ENSG00000251062, ENSG00000274732, ZBTB8A, ENSG00000261067, RBKS, RBM45, MICB, RBM8A, ABCA13, BAX, RORA-AS1, WDHD1, SLURP1, ARFGAP3, GNB1L, HES1, RAI14, FXR1, INTS12,
AC016027.1, U47924.2, ZNF582-DT, FBLN2, TVP23A, MRS2, SCML1, THAP5, TESK2, ENSG00000278986, ANKRD9, PRR14L, AL117378.1, CASP9, KANSL1, GDF1, ENSG00000279093, GLRX2, MINDY2, TEN1-CDK3, TRAPPC2L, H2AC10P, UBXN8, ALKBH7, BRF1,
RN7SKP175, XXYLT1, MCPH1-DT, CATSPERD, MLXIPL, TSHZ2, NCOA4, CLK3, TBC1D3P7, TNFAIP3, ENSG00000226853, ZC3HC1, RNA5SP131, MYO10, TCEAL8, ENSG00000268364, GTF3C3, SLC8A3, XRN1, ABCC8, NEURL4, COX19, HNRNPL, RPL32P30, NFAT5,
PDRG1, KDM6A, SH3GLB2, HSPA14, TP53I13, ZBTB11-AS1, ENSG00000254973, DDHD2, PLRG1, MUTYH, GSTZ1, CAMSAP3, ENSG00000212978, PDP1, EPHA4, AC025539.1, DDX11L10, EPM2A-DT, NT5C2, ENSG00000283528, C1orf105, LMAN1, TXLNG, CCNL2, LRRC49,
PCED1A, ICA1, MEAK7, AP1M2, CORO1C, FAF2, AMZ2P1, ENSG00000271482, NR2C2AP, NDE1, PRH1, TYSND1, UBE2D2, KIAA0930, VSIR, KCNIP2, BSCL2, ADAM17, ESRRA, PRLR, DIO2, TBC1D8, AC010504.1, AFG2A, CAMK1,
AC008763.1, TWF2, ARC, ABCC5, TTC9-DT, RAB3C, IRX2, PTK6, PDCD2, LINC01098, JTB-DT, ISCA1, C19orf53, INTS8, SRPRB, RPS10-NUDT3, CEBPA, LINC00960, GCLM, GRB10, SMARCD2, MACF1, ENSG00000231468, ENSG00000235491, CDKN2C,
LINC02633, HPGD, TMX3, CCDC190, ZNF697, LMO7, SYNGAP1, EBP, MYO15B, PHF19, BAP1, IGF2BP2, MOAP1, CFAP61, CTNNAL1, ENSG00000233058, MGST1, ENSG00000228201, ASAH1, ATG16L1, AC027682.6, ZNF565, DDX49, RNF128, MEG3,
CHRD, ENSG00000229900, MROH5, UBE2G2, ENSG00000273432, TRIM52, ENSG00000229862, MAN2C1, KBTBD6-DT, FXYD3, ENSG00000280734, AC016526.4, SIRT3, LOC124900372, BARX2, CYTH3, MAOA, AC129510.1, CFDP1, RPGR, SUB1, TRIM26, TSPAN3, IGLV6-57, C1QTNF1,
LGALS3BP, MARK4, COQ8B, SLFN11, CLSPN, MAVS, IKZF3, ERBB3, ZNF674, TRPT1, MIR4299, HPSE, AC068831.6, PGCKA1, ALDH3B1, STXBP5-AS1, REV1, RBM15B, MBTPS1, CKAP2, HIF1A-AS3, TBX1, ZNF207, HCG27, CCDC80,
LRRC3-DT, KCNN3, TAF9, TIMM23, AC012306.2, PFDN2, CHRM1-AS1, ENSG00000237637, THAP10, MAP3K10, LOC101927702, MCRS1, PAPOLG, SCO2, PLCD3, ENSG00000254929, ENSG00000268790, DUOX1, STK3, OSGIN1, TTC13, TCAIM, DOT1L, DNPH1, GHDC,
ZNF767P, RCOR3, CD163L1, PHC2, ENSG00000272438, LINC02193, OVOL1-AS1, SAP30BP, XBP1, CEP170B, GRAMD2A, EVC2, MAGEA12, ENSG00000271855, RAB5IF, STRADA, MAN1B1, EEF1A1, KHDRBS1, ENSG00000187812, AC004852.2, SOS2, RPS19, ENY2, GLUD1,
TNFRSF14, ENSG00000214559, TTC34, TOMM40L, SULF2, KIRREL3, EDF1, CT66, SUFU, FMO5, NCK2, AC004825.2, ZNF544, NENF, INSIG2, FAM86GP, DUSP14, ZNF721, AL008635.1, KTN1, B4GALNT1, RAB40C, RNASEH2B, CHAF1A, PHF8,
PDXP-DT, VDAC2, ENSG00000267552, KIAA1143, ZNF514, HEBP1, SFXN2, LOX, FRG1-DT, ASPSCR1, PTPN23, YME1L1, LOC105372295, HLF, PCIF1, H3C4, RB1CC1, AL023806.1, SAMD14, ENSG00000260170, ARB2A, AHI1, RABAC1, ZNF613, SLC25A37,
ENTPD7, PPP1R13L, KANSL1-AS1, DEF8, GATD1, HYPK, CCDC121, CCDC157, HJV, ISLR2, FMNL3, COMMD6, ARSA, AC079313.2, ENSG00000214900, MORF4L1, PLEKHO1, RPL7L1P8, CDCA3, ENSG00000245552, CREBZF, ZNF571, MKI67, HSH2D, ENSG00000276685,
HMGN1, PCDHGC3, ENSG00000124593, ENSG00000280571, GATA6, MAGED2, ZKSCAN3, TMPRSS3, ST6GAL1, AL645941.3, E2F6, C1QL1, AMFR, BACE1, MFGE8, LINC03019, SLF1, CHD1L, PLCXD2, ENSG00000283147, LAMC1, ENSG00000259753, AL035701.1, NDFIP2-AS1, KLHDC2,
PCDHAC1, CEBPB-AS1, TANGO2, SH3BGRL, GINS3, JUP, ENSG00000258955, MRPL2, MLF1, EPHA8, HBS1L, CRYZL2P-SEC16B, PRUNE1, SMIM20, PVALEF, PPP1CB, RPH3AL, EZR, ENSG00000245156, NAGK, PDK2, AK9, TLE1-DT, RABGAP1, ENSG00000267360,
USP28, OTUD6B, DIS3L-AS1, FRMD5, LINC01606, RPL18, RFXANK, DNAJC19, FLT3LG, TUBB2A, LINC00665, ENSG00000242073, ZNF669, TFPT, AL008718.2, IQGAP2, KSR1, PCID2, ENSG00000235390, DTWD2, TMEM50A, TMCO6, TRMT1, SMG1P5, ZNF517,
TG, NPHP1, KLHL22, TUBB6, ANKUB1, IDH1-AS1, VAV3, AC117383.1, BBX, ENO3, BEND5, MOCS2-DT, DDX59, ROGDI, SOX13, FBXO27, ENSG00000214581, TBCCD1, SNURF, H3C11, AC007656.2, CAAP1, HNRNPA1, ENSG00000264527, EXOC3,
ZNF433-AS1, TRAPPC8, DPY19L2, SLC16A5, ENSG00000254699, ENSG00000225975, AC132938.1, GPR101, LSM14A, BCL3, TMEM248, EIF4A3, DHFR, SLC43A1, LYSMD4, PPEF1, AC099811.5, CHP2, ENSG00000260341, ENSG00000255899, MRPL17, ENSG00000273154, LOC105369728, CCSER1, ZFP3-DT,
SYNE3-AS1, LOC101927839, ENSG00000271631, NAT9, ZNF141, NSMCE3, NCSTN, NIFK-AS1, ENSG00000267261, RNF123, ZAR1L, RPL37, LYPD3, SARS1, MIR4492, ATXN7L3-AS1, SRBD1, SLC25A51, PLAUR, PTGES3L, ADAM10, ZNF713, SOX9-AS1, CDIP1, ABCA3,
MRPL34, LOC102724023, C19orf44, RELA, OSGEP, FTO, CGREF1, SPAG1, RARS1, PLIN3, TMEM52B, ENSG00000267332, LINC02901, ENSG00000258568, AC147067.1, SMNDC1, NCAM2, ENSG00000224988, LOC112267992, G6PC3, PUF60, ZFAND3-DT, ADRB1, BTBD19, ZNF638,
AC005740.4, RPS13, HAS1, TNNI1, TMEM126A, PIR, EXTL2, SLC37A1, ZBBX, ZNF485, PAFAH2, IFT74, ENSG00000267530, MICOS13, JAGN1, MRPS17, NUP42, ITGA1, MAN1A1, ENSG00000226239, AKAP11, FAM131B-AS2, PIANP, GNE, IL6,
TNKS2, CCNH, ENSG00000196295, ZNF503, ANKRD36BP2, MAP2K3, NAT10, ENSG00000263748, MACROH2A1, AL451085.1, DHX36, KHSRP, NANP, RETSAT, NR6A1, TAS2R1, SMAD3, SIX4, SLC41A3, R3HCC1, SNAP25, UNC93B1, ZNF594, SHPRH, EP300-AS1,
HMOX2, CNTD1, CROCCP3, HEY2-AS1, ENSG00000260899, LINC00632, SAT1, CNTNAP2, PPP1R7, SYNGR1, TRIM54, GRK5, ENSG00000226819, SLC22A11, ENSG00000261420, RFC1, QRICH1, ENSG00000259115, ENSG00000224647, ENSG00000203307, SPATA2, BLOC1S5-TXNDC5, SLC49A4, TPH2, MORC2,
NFATC4, HDAC10, SMPD1, MCMDC2, TMBIM1, SMYD4, AL049648.1, ENSG00000227634, DNMBP, RWDD3, MAPK8IP1, ANGEL1, THADA, FAM241B, TRMT10C, CSGALNACT2-DT, LOC105379109, AREG, RNF216, BLMH, ENSG00000254860, ZNF276-AS1, ENSG00000237352, XYLB, BAIAP2L1,
PIK3C2A, CDC26, AC003666.1, RAD23A, STK25, ENSG00000154874, MAMDC4, TLN1, SNORD84, FOXP4, BFSP1, BOLA3-DT, GPATCH3, SLC20A1, RIOK2, SEMA5B, LINC01128, EMSY, ZDHHC3, ZNF775, ENSG00000256073, APAF1, RPAIN, TMEM183A, JADE3,
CYBRD1, EXOSC6, HIGD2B, HMGCL, ITGA5, CEBPD, ENSG00000260282, FENDRR, TRUB2, ENSG00000249141, PPP4R3A, POLR1G, GRB2, TALDO1, RSAD1, PPARGC1A, FADD, DPYD, ZFYVE28, TRIM59-IFT80, RBP4, ENSG00000141858, SCRT1, EQTN, ENSG00000137843,
UNC79, ENSG00000283251, PPP1R18, TMEM14C, GPANK1, C8orf44, LLPH-DT, TTC39A-AS1, STUM, KRTAP3-1, PNPLA2, MTA3, RNU5A-1, RAB28, RPUSD1, AL139246.1, COMMD3-BMI1, SLC6A6, SLC66A3, LRRC37A11P, SNORD105, ST8SIA6-AS1, TMEM132B, ENSG00000182621, RNA5SP293,
SLC2A8, ZNF527, VCF1, RPL22, KRT86, CRYZL2P, AL137009.1, TMEM102, TRAF3IP2-AS1, ENSG00000227110, BNIP1, DOCK3, SNRPN, MAP4K1-AS1, ZCCHC2, ENSG00000229291, CC2D2B, ANKRD13D, ZNRF2, SNX11, STRAP, SAMD4B, TRIT1, RNU6-450P, AP4M1,
APEX2, ZNF827, NOL9, CRCT1, SNORD43, MARCHF10, TMSB15B, FXYD6, SLC2A10, HIP1, ATP10B, KRI1, ENSG00000261220, ENSG00000282728, GATA3-AS1, SH3BP5L, C14orf180, PHETA1, CAPRIN2, RILP, ZGPAT, RGS2, ZBTB7C-AS2, FUNDC2, GDPD5,
PRAF2, LINC01409, PMPCB, AC007834.1, ENSG00000236405, RBM22, NAA38, L3MBTL3, H2AC13, ARHGAP42, CDC73, LINC02848, EPB41, SLC19A1, GLUD1P2, CAMSAP2, SNORA21, CNIH3-AS2, PLEKHM1, SNAI3-AS1, POLE, PSMD10, DEGS1, EGLN1, CLTC,
IRX5, PAQR5, FUZ, ZNF221, EIF3L, SMCR8, NAA16, UBR2, ENSG00000214289, LINC01503, GLOD4, DYNC1H1, MPHOSPH10P1, MVP, ZNF614, PPDPFL, TRAPPC12, SEPTIN9, SHFL, WDCP, RALGAPA2, CELSR3, CDK18, WFDC3, AL161785.3,
TGFBR3, ENSG00000237499, RAC1, ENSG00000257839, ENSG00000274293, STX12, SORD, NUP58, VPS35, NOL10, GSK3B, SORCS1, FAM229B, BRAF, USP45, FAM156A, NTM-AS3, PSAP, ENSG00000230061, ENSG00000255508, CHST15, KDM3A, FGF22, TFR2, AGXT,
NUP133, RRS1-DT, DYNC2I1, TPM1, EFHB, PHF13, CCDC102B, LINC02210-CRHR1, ESRP2, PLK3, ZC3H7B, PTGFRN, UGDH, FECH, LINC00536, EIF3I, ZNF674-AS1, FAM157A, TM9SF1, GLYATL3, CDC7, ATP13A4, ZNF229, PIP4P1, ARPIN,
THTPA, ZMYM6, JARID2, KIFAP3, RBM33, ATG9A, ADAT2, ENSG00000277129, H4C6, PELI1, AL020996.1, MSX2, FTX, RRP15, ATXN10, AFF1, GCSH, LRIF1, SPA17, ENSG00000258404, RAB12, FZD2, MEX3C, AC117394.2, SMG7,
LHX1-DT, TM9SF2, FGF12-AS1, BZW1, SERF2, ENSG00000271198, SOX6, TSR3, HOXB2, COQ5, RALGPS2, PUS7, AC023510.1, IRF2, SNORA17A, ATP6V0E1, HSPH1, ZNF555, FNDC3A, CSF2RB, BDNF, C5orf24, ZCCHC4, TBX6, MYBBP1A,
ENSG00000248702, ZNF234, FGF18, TARS2, PCCB, ZNF833P, STK40, AHRR, EFHD1, AL138760.1
